GO term: replication fork arrest at tRNA locus
Species: Schizosaccharomyces pombe
Database: Gene Ontology annotations
Description: A process that impedes the progress of the DNA replication fork at natural replication fork pausing sites within the eukaryotic tRNA transcription unit.
Identifier: GO:0090001
Parent terms: is a replication fork arrest
Aspect: biological process
Evidence codes: IMP mutant phenotype

Genes annotated directly (1):
- mrc1 (claspin): involved in, IMP PMID:26201080
